# Zur – Zinc Limitation iModulon

Organism: Bacillus subtilis 168
Source: iModulonDB, dataset nicolas
Method: independent component analysis of an RNA expression compendium
Expression variance explained: 0.91%

Member genes:
- znuA (BSU_02850): [SW|ABC transporter] for zinc (binding protein) [Inorganic ion transport and metabolism]
- znuC (BSU_02860): [SW|ABC transporter] for zinc (ATP-binding protein) [Inorganic ion transport and metabolism]
- znuB (BSU_02870): [SW|ABC transporter] for zinc (permease) [Inorganic ion transport and metabolism]
- folEB (BSU_03340): zinc-independent GTP cyclohydrolase IB [Function unknown]
- yciB (BSU_03350): putative L,D-transpeptidase
- yczL (BSU_03359): unknown
- zagA (BSU_03360): ZTP activated GTPase A [Function unknown]
- rpsNB (BSU_08880): alternative ribosomal protein S14* [Translation, ribosomal structure and biogenesis]
- rpmGC (new_2477758_2477958_c): ribosomal protein L33*
- S1011 (new_2741085_2741356_c): 3'UTR of zinT
- zinT (BSU_26830): zinc uptake [Function unknown]
- rpmEB (BSU_30700): accessory ribosomal protein [Translation, ribosomal structure and biogenesis]

Regulator: Zur
Function: Zinc uptake, zinc metallochaperones, alternatives to zinc-containing proteins
Category: Elements
Overlap with the known regulon: precision 100%, recall 92%
